atypical hemolytic-uremic syndrome
Xenopus tropicalis, Alliance of Genome Resources disease annotations

A complement deficiency that is characterized by mechanical hemolytic anemia, thrombocytopenia, and renal dysfunction.

Identifier: DOID:0080301
Synonyms: atypical hemolytic-uremic syndromes; FAMILIAL ATYPICAL HEMOLYTIC-UREMIC SYNDROME; Nonenteropathic HUS; Non Shiga Like Toxin Associated HUS; Non Stx Hus
Parent terms: is a hemolytic-uremic syndrome; is a complement deficiency
Evidence codes: IEA electronic annotation

Associated genes (18):
- cfb (complement factor B): implicated via orthology, IEA based on CFB (Hsa)
- c3 (complement C3): implicated via orthology, IEA based on C3 (Hsa)
- cfh (complement factor H): marker via orthology, IEA based on CFH (Hsa) | implicated via orthology, IEA based on CFH (Hsa), CFHR1 (Hsa), Cfh (Mmu), Cfh (Rno); IEA based on CFH (Hsa), CFHR1 (Hsa)
- svep1l (sushi, von Willebrand factor type A, EGF and pentraxin domain containing 1 like): implicated via orthology, IEA based on CFH (Hsa), CFHR1 (Hsa) | marker via orthology, IEA based on CFH (Hsa)
- adamts13 (ADAM metallopeptidase with thrombospondin type 1 motif 13): marker via orthology, IEA based on ADAMTS13 (Hsa)
- thbd (thrombomodulin): implicated via orthology, IEA based on THBD (Hsa)
- LOC100492134 (complement C3): implicated via orthology, IEA based on C3 (Hsa)
- cfhr5 (complement factor H related 5): implicated via orthology, IEA based on CFHR1 (Hsa), Cfh (Mmu), Cfh (Rno); IEA based on CFHR1 (Hsa)
- LOC100497748 (thrombomodulin): implicated via orthology, IEA based on THBD (Hsa)
- LOC100491968 (complement C3): implicated via orthology, IEA based on C3 (Hsa)
- cfi (complement factor I): implicated via orthology, IEA based on CFI (Hsa)
- LOC100497762 (complement C3): implicated via orthology, IEA based on C3 (Hsa)
- LOC100492966 (A.superbus venom factor 1): implicated via orthology, IEA based on C3 (Hsa)
- LOC100497496 (coagulation factor XIII B chain): implicated via orthology, IEA based on CFH (Hsa), CFHR1 (Hsa) | marker via orthology, IEA based on CFH (Hsa)
- LOC101734099 (complement C3): implicated via orthology, IEA based on C3 (Hsa)
- LOC100497957 (coagulation factor XIII B chain): implicated via orthology, IEA based on CFHR1 (Hsa)
- LOC108646250 (complement C3): implicated via orthology, IEA based on C3 (Hsa)
- LOC100497914 (complement C3): implicated via orthology, IEA based on C3 (Hsa)
